Organism: Homo sapiens
Source: Probes & Drugs

Targets (7):
- MAPT (microtubule associated protein tau): biochemical pActivity 5.55
- NPC1 (NPC intracellular cholesterol transporter 1): biochemical pActivity 5.25
- POLB (DNA polymerase beta): biochemical pActivity 5.0
- RAB9A (RAB9A, member RAS oncogene family): biochemical pActivity 5.45
- RORC (RAR related orphan receptor C): biochemical pActivity 5.5
- SMN1 (survival of motor neuron 1, telomeric): biochemical pActivity 5.05
- TDP1 (tyrosyl-DNA phosphodiesterase 1): biochemical pActivity 4.7

Compound: WAY-314721
